# cerebrooculofacioskeletal syndrome 3

Organism: Saccharomyces cerevisiae S288C
Source: Alliance of Genome Resources disease annotations
Evidence codes: IEA electronic annotation

A cerebrooculofacioskeletal syndrome that has material basis in homozygous mutation in the ERCC5 gene on chromosome 13q33.

Associated genes (1):
- RAD2 (ssDNA endodeoxyribonuclease RAD2): implicated via orthology, IEA based on ERCC5 (Hsa)

Identifier: DOID:0080913
Synonyms: COFS3
Parent terms: is a cerebrooculofacioskeletal syndrome
